Set: TG(18:3(6Z,9Z,12Z)/22:5(4Z,7Z,10Z,13Z,16Z)/22:6(4Z,7Z,10Z,13Z,16Z,19Z))
Species: Homo sapiens
Database: Harmonizome dataset HMDB Metabolites of Enzymes
Link: http://www.hmdb.ca/metabolites/HMDB53165
Set type: metabolite
Association: protein-metabolite associations by manual literature curation
Measurement: association by literature curation

Genes (34):
DGAT1, MOGAT3, APOA5, PNPLA4, LIPE, APOA1, CETP, SLC27A1, MOGAT2, DGAT2, PNLIPRP2, CPT1B, APOC3, LIPC, PNLIP, CD36, CPT1A, CPT2, PNPLA3, LPL, APOB, APOE, CES1, PLB1, MGLL,
PNLIPRP1, LIPA, MTTP, LIPG, CEL, P4HB, LIPF, APOA4, MOGAT1
